U2 snRNA binding
Xenopus laevis, Gene Ontology annotations

Binding to a U2 small nuclear RNA (U2 snRNA).

Identifier: GO:0030620
Parent terms: is a snRNA binding
Aspect: molecular function
Evidence codes: IEA electronic annotation

Genes annotated directly (2):
- snrpa1.L (small nuclear ribonucleoprotein polypeptide A' L homeolog): enables, IEA
- snrpa1.S (small nuclear ribonucleoprotein polypeptide A' S homeolog): enables, IEA
